microRNA set: PDE3A
Species: Homo sapiens
Database: miEAA, NPInter mature

microRNAs (16):
- hsa-miR-2115-3p
- hsa-miR-518c-3p
- hsa-miR-320c
- hsa-miR-1265
- hsa-miR-548o-3p
- hsa-miR-320a-3p
- hsa-miR-548p
- hsa-miR-1207-3p
- hsa-miR-320b
- hsa-miR-3171
- hsa-miR-155-3p
- hsa-miR-320d
- hsa-miR-128-3p
- hsa-miR-607
- hsa-miR-361-3p
- hsa-miR-1299
